MAX
Homo sapiens, Harmonizome dataset MSigDB Cancer Gene Co-expression Modules

MYC associated factor X. The protein encoded by this gene is a member of the basic helix-loop-helix leucine zipper (bHLHZ) family of transcription factors. It is able to form homodimers and heterodimers with other family members, which include Mad, Mxi1 and Myc. Myc is an oncoprotein implicated in cell proliferation, differentiation and apoptosis. The homodimers and heterodimers compete for a common DNA target site (the E box) and rearrangement among these dimer forms provides a complex system of transcriptional regulation. Mutations of this gene have been reported to be associated with hereditary pheochromocytoma. A pseudogene of this gene is located on the long arm of chromosome 7. Alternative splicing results in multiple transcript variants. [provided by RefSeq, Aug 2012] (NCBI Entrez Gene Database, 4149)

Link: http://www.broadinstitute.org/gsea/msigdb/cards/GCM_MAX
Set type: co-expressed gene
Association: gene-gene associations by co-expression of genes across collections of microarray samples
Measurement: gene expression by microarray or RNA-seq

Genes (30):
ABT1, BANF1, CCAR1, CCDC117, CLK4, COPS2, CRBN, CSDE1, DCUN1D1, FAM76B, HNRNPR, LARP7, LEMD3, LSM14A, MARCHF7, MAX, MEMO1, MTPN, MYCBP2, NOL11, PCF11, PRPF40A, RBM25, RNF138, SMAD2,
SMG1, STAG2, TARDBP, TCERG1, USPL1
